TGFBR1 (Homo sapiens): relations recorded in curated interaction databases

TGFBR1 interacts with ACVR1 (BIND/IntAct) [PMID 15761153, 24658140]; ACVR1B (HPRD) [PMID 16845371]; ACVR1C (BioGRID) [PMID 33961781]; ACVR2B (BioGRID/HPRD) [PMID 16845371, 33961781]; ACVRL1 (BioGRID/HPRD) [PMID 8242742, 14580334]; AMHR2 (HPRD) [PMID 11420127]; ANAPC5 (BIND/HPRD) [PMID 15761153]; ANK1 (BioGRID) [PMID 12543979]; AP2B1 (BioGRID/HPRD) [PMID 12429842]; APPL1 (BioGRID) [PMID 26583432]; ARHGAP15 (BIND/HPRD) [PMID 15761153]; ARHGAP31 (BIND/HPRD) [PMID 15761153]; ARHGEF6 (BIND/BioGRID/HPRD) [PMID 15761153]; ARL13B (BIND) [PMID 15761153]; ARL4D (BIND/HPRD) [PMID 15761153]; ARL5A (BIND) [PMID 15761153]; ARL8B (BIND/HPRD) [PMID 15761153]; ASH2L (BIND/HPRD) [PMID 15761153]; ATG16L1 (BIND) [PMID 15761153]; AURKB (BIND/HPRD) [PMID 15761153]; AXIN1 (HPRD) [PMID 11438668, 16601693]; BAMBI (BioGRID) [PMID 19758997]; BCR (BIND) [PMID 15761153]; BMPR1B (BIND/HPRD) [PMID 11420127, 15761153]; BMPR2 (BIND/BioGRID) [PMID 7791754, 7890683, 15761153].
TGFBR1 interacts with BTBD2 (BIND/HPRD) [PMID 15761153]; BTN1A1 (BIND) [PMID 15761153]; CANX (IntAct/BioGRID) [PMID 29568061, 35271311, 36736316]; CAV1 (BioGRID/HPRD) [PMID 11102446, 15661740, 30745168]; CCDC6 (BioGRID) [PMID 32062451]; CCN4 (HPRD) [PMID 16601693]; CD3E (BioGRID) [PMID 33961781]; CD44 (BioGRID/HPRD) [PMID 12145287, 15597342]; CDC20 (BIND/HPRD) [PMID 15761153]; CDC42 (BioGRID) [PMID 15761153, 31871319]; CDC42EP4 (BIND/HPRD) [PMID 15761153]; CDH16 (BIND) [PMID 15761153]; CDK14 (BIND/HPRD) [PMID 15761153]; CDK17 (BIND/HPRD) [PMID 15761153]; CDK4 (BIND/HPRD) [PMID 15761153]; CDK6 (BIND/HPRD) [PMID 15761153]; CDKL1 (BIND/HPRD) [PMID 15761153]; CHN1 (BIND/HPRD) [PMID 15761153]; CHN2 (BIND/HPRD) [PMID 15761153]; CHUK (BIND) [PMID 15761153]; CLEC2B (BioGRID) [PMID 33961781]; CLEC4A (BioGRID) [PMID 33961781]; CLEC4E (BioGRID) [PMID 34709727]; CLU (BIND/BioGRID/HPRD) [PMID 8555189]; CSNK1A1 (BIND/HPRD) [PMID 15761153].
TGFBR1 interacts with CSNK1D (BIND) [PMID 15761153]; CSNK2A2 (BIND/HPRD) [PMID 15761153]; CTNNB1 (HPRD) [PMID 12000714]; CUL5 (BIND/HPRD) [PMID 15761153]; DAB2 (IntAct/BioGRID/HPRD) [PMID 11387212]; DAPK2 (BIND/HPRD) [PMID 15761153]; DCAF12 (BIND) [PMID 15761153]; DCAF6 (BIND) [PMID 15761153]; DLG5 (IntAct) [PMID 23624079]; DPP4 (BioGRID) [PMID 34709727]; DUSP10 (BIND) [PMID 15761153]; DUSP12 (HPRD) [PMID 15761153]; DUSP13B (BIND) [PMID 15761153]; DUSP6 (BIND) [PMID 15761153]; ECEL1 (BioGRID) [PMID 33961781]; EFNA1 (BIND) [PMID 15761153]; EIF2AK1 (BIND) [PMID 15761153]; EIF2AK4 (BIND/HPRD) [PMID 15761153]; ELAVL1 (BioGRID) [PMID 19322201]; ENC1 (BIND/HPRD) [PMID 15761153]; ENG (IntAct/DIP/BioGRID/HPRD) [PMID 9872992, 12015308, 15702480, 18974388, 23868260]; ENTPD2 (BioGRID) [PMID 33961781]; EP300 (BioGRID) [PMID 21629263]; EPHA2 (IntAct/BioGRID) [PMID 26496610]; EVA1C (BioGRID) [PMID 33961781].
TGFBR1 interacts with FANCL (BIND/HPRD) [PMID 15761153]; FBXL12 (BIND/HPRD) [PMID 15761153]; FBXO24 (BIND) [PMID 15761153]; FBXO3 (BIND) [PMID 15761153]; FBXO34 (BIND/BioGRID/HPRD) [PMID 15761153]; FBXO44 (BIND) [PMID 15761153]; FBXW5 (BIND) [PMID 15761153]; FKBP1A (BIND/IntAct/DIP/BioGRID/HPRD) [PMID 7518616, 7791754, 10025408, 15761148, 15761153, 16049346 and 1 more]; FKBP1B (BIND/BioGRID) [PMID 15761153, 16049346]; FNTA (BioGRID) [PMID 8530343]; GDF11 (HPRD) [PMID 16845371]; GIT2 (BIND) [PMID 15761153]; GML (BioGRID) [PMID 33961781]; GNA13 (BIND/HPRD) [PMID 15761153]; GNB2 (BIND/BioGRID/HPRD) [PMID 15761153]; GNB3 (BIND/HPRD) [PMID 15761153]; GOLT1B (IntAct/BioGRID) [PMID 26496610]; GPR45 (BioGRID) [PMID 33961781]; GPRC6A (BioGRID) [PMID 15761153]; HAVCR1 (BioGRID) [PMID 29742433]; HDAC1 (BIND) [PMID 15761153]; HLA-C (BioGRID) [PMID 33961781]; HLA-G (BioGRID) [PMID 33961781]; HMMR (BioGRID) [PMID 22610405]; HOXC4 (BIND) [PMID 15761153].
TGFBR1 interacts with HSP90AA1 (BioGRID) [PMID 18591668, 21465483, 22848678]; HSPA4 (BioGRID) [PMID 19995547]; ICAM2 (BioGRID) [PMID 33961781]; IKBKB (BIND) [PMID 15761153]; IL20RB (BioGRID) [PMID 33961781]; ILKAP (BIND) [PMID 15761153]; IRF7 (BIND) [PMID 15761153]; ITCH (BioGRID) [PMID 15350225]; ITGA5 (IntAct) [PMID 22940691]; ITK (BIND/HPRD) [PMID 15761153]; IVD (BIND) [PMID 15761153]; KATNB1 (BIND/HPRD) [PMID 15761153]; KCNK18 (BIND/BioGRID/HPRD) [PMID 15761153]; KLHL1 (BIND/HPRD) [PMID 15761153]; KLHL35 (BIND/HPRD) [PMID 15761153]; KLRB1 (BioGRID) [PMID 33961781]; KLRD1 (BioGRID) [PMID 33961781]; LAMP1 (IntAct/BioGRID) [PMID 29568061]; LIMS1 (BIND/HPRD) [PMID 15761153]; LRG1 (IntAct/DIP) [PMID 23868260]; MAP2K3 (BIND) [PMID 15761153]; MAP3K20 (BioGRID/HPRD) [PMID 15465036]; MAP3K7 (BioGRID/HPRD) [PMID 18758450, 19556242, 23973329]; MAPK14 (BioGRID) [PMID 18758450]; MKNK2 (BIND) [PMID 15761153].
TGFBR1 interacts with MXD4 (HPRD) [PMID 16845371]; MYO3A (BIND/HPRD) [PMID 15761153]; MYOC (BioGRID/HPRD) [PMID 16289162]; MYT1L (BioGRID) [PMID 29490279]; NAA20 (BIND/BioGRID) [PMID 15761153]; NAT8 (BIND/HPRD) [PMID 15761153]; NEDD4 (BioGRID) [PMID 35501461]; NEK6 (BIND/HPRD) [PMID 15761153]; NEK8 (BIND/HPRD) [PMID 15761153]; NKIRAS1 (BIND/HPRD) [PMID 15761153]; NLGN3 (IntAct/BioGRID) [PMID 26496610]; NOTCH1 (BioGRID) [PMID 24399296]; NOXO1 (BIND) [PMID 15761153]; NPC1 (BioGRID) [PMID 33144569]; NRP1 (BioGRID) [PMID 20675371, 21186301]; NUAK2 (BIND/HPRD) [PMID 15761153]; NUP37 (BIND/HPRD) [PMID 15761153]; OCLN (BIND/BioGRID/HPRD) [PMID 15761153]; OSR1 (BIND/HPRD) [PMID 15761153]; OSTF1 (BioGRID) [PMID 36736316]; OTUB1 (BioGRID) [PMID 25872870]; OXSR1 (BIND/BioGRID/HPRD) [PMID 15761153]; PAK1 (BIND/BioGRID/HPRD) [PMID 15761153]; PARD6A (BIND/BioGRID) [PMID 15761148, 15761153]; PCM1 (BioGRID) [PMID 32062451].
TGFBR1 interacts with PEG10 (BioGRID) [PMID 15611116]; PIK3R1 (BioGRID) [PMID 9435577, 15657037]; PIK3R2 (BioGRID/HPRD) [PMID 9435577]; PLD3 (BioGRID) [PMID 35007762]; PLEK (BIND/HPRD) [PMID 15761153]; PLEKHB1 (BIND/HPRD) [PMID 15761153]; PLEKHJ1 (BIND/HPRD) [PMID 15761153]; PLK4 (BIND/HPRD) [PMID 15761153]; PML (BIND/HPRD) [PMID 15356634]; POLR2J2 (BIND) [PMID 15761153]; POMK (BIND/HPRD) [PMID 15761153]; PPP1CA (BIND/BioGRID) [PMID 15761153]; PPP1R16B (BioGRID) [PMID 15761153]; PPP2R2A (BioGRID) [PMID 9774674]; PPP2R2B (BIND) [PMID 15761153]; PPP3CC (BIND/HPRD) [PMID 15761153]; PPP6C (BIND/HPRD) [PMID 15761153]; PREB (BIND/HPRD) [PMID 15761153]; PREX2 (BIND/HPRD) [PMID 15761153]; PRPF4 (BIND) [PMID 15761153]; PSCA (BioGRID) [PMID 33961781]; PSEN1 (BioGRID) [PMID 24399296]; PSMD14 (BioGRID) [PMID 30745168, 35264186]; RAB13 (BIND/HPRD) [PMID 15761153]; RAB25 (BIND/HPRD) [PMID 15761153].
TGFBR1 interacts with RAB33B (BIND/HPRD) [PMID 15761153]; RAB34 (BIND) [PMID 15761153]; RAB38 (BIND/HPRD) [PMID 15761153]; RAB3B (BIND/HPRD) [PMID 15761153]; RAB6B (BIND/HPRD) [PMID 15761153]; RAC1 (BioGRID) [PMID 31871319]; RAC3 (BioGRID) [PMID 31871319]; RALGPS2 (BIND) [PMID 15761153]; RAN (BIND) [PMID 15761153]; RANBP9 (BioGRID) [PMID 24103590]; RAP2A (BIND/HPRD) [PMID 15761153]; RASD2 (BIND/HPRD) [PMID 15761153]; RASL12 (BIND/HPRD) [PMID 15761153]; RASSF1 (BioGRID) [PMID 27292796]; RET (BioGRID) [PMID 32062451]; RGS19 (BIND/HPRD) [PMID 15761153]; RHEBL1 (BIND/HPRD) [PMID 15761153]; RHOA (BIND/BioGRID/HPRD) [PMID 15761153, 31871319]; RHOB (BioGRID) [PMID 31871319]; RHOBTB1 (BIND) [PMID 15761153]; RHOC (BioGRID) [PMID 31871319]; RHOD (BIND/HPRD) [PMID 15761153]; RHOG (BIND/BioGRID/HPRD) [PMID 15761153, 31871319]; RHOH (BIND/HPRD) [PMID 15761153]; RHOJ (BIND/BioGRID/HPRD) [PMID 15761153, 31871319].
TGFBR1 interacts with RHOQ (BioGRID) [PMID 31871319]; RHOU (BioGRID) [PMID 31871319]; RHPN2 (BIND/HPRD) [PMID 15761153]; RNF11 (BioGRID) [PMID 31985874]; RNF111 (HPRD) [PMID 16601693]; RNF130 (BIND/HPRD) [PMID 15761153]; RNF138 (BIND) [PMID 15761153]; RNF146 (BIND/HPRD) [PMID 15761153]; RNF5 (BIND/HPRD) [PMID 15761153]; RPAP3 (BIND/HPRD) [PMID 15761153]; RPL3 (BIND) [PMID 15761153]; RPS27A (BIND/BioGRID/HPRD) [PMID 15761153]; RRH (BIND/HPRD) [PMID 15761153]; RTKN (BIND/HPRD) [PMID 15761153]; SAMD8 (BIND/HPRD) [PMID 15761153]; SAT2 (BIND/HPRD) [PMID 15761153]; SCRIB (BIND) [PMID 15761153]; SETD2 (BIND) [PMID 15761153]; SFTPC (BioGRID) [PMID 33961781]; SH3KBP1 (BioGRID) [PMID 26169354]; SKAP2 (BIND/HPRD) [PMID 15761153]; SKI (BioGRID) [PMID 20959473]; SKIC8 (BIND/HPRD) [PMID 15761153]; SKIL (BioGRID) [PMID 20959473]; SLC4A1AP (BIND) [PMID 15761153].
TGFBR1 interacts with SMAD1 (HPRD) [PMID 9748228]; SMAD2 (BIND/IntAct/BioGRID) [PMID 8980228, 9311995, 9346908, 9346966, 9463378, 11102446 and 8 more]; SMAD3 (BIND/BioGRID/HPRD) [PMID 8774881, 9311995, 11438668, 12543979, 14512875, 16601693 and 3 more]; SMAD4 (BIND/BioGRID/HPRD) [PMID 8774881, 11102446, 15761153]; SMAD6 (BioGRID/HPRD) [PMID 9335505, 9436979, 20663871]; SMAD7 (BIND/BioGRID/HPRD) [PMID 9215638, 9335507, 10757800, 11163210, 11278251, 12151385 and 19 more]; SMURF1 (BioGRID/HPRD) [PMID 11278251, 12857866, 14657019]; SMURF2 (BioGRID/HPRD) [PMID 11163210, 21791611, 22624557, 23973329, 25149540, 26679521 and 2 more]; SNTG1 (BIND/HPRD) [PMID 15761153]; SNX27 (BioGRID) [PMID 34315543]; SNX6 (BioGRID/HPRD) [PMID 11279102]; SOCS6 (BIND) [PMID 15761153]; SPTBN1 (BioGRID) [PMID 12543979]; SQSTM1 (BIND/HPRD) [PMID 15761153]; STAT1 (BIND) [PMID 15761153]; STK35 (BIND/HPRD) [PMID 15761153]; STRAP (BIND/IntAct/BioGRID/HPRD) [PMID 9856985, 10757800, 15761148, 17314099]; STUB1 (BIND/HPRD) [PMID 15761153]; STX8 (BIND/HPRD) [PMID 15761153]; STYXL1 (BIND/HPRD) [PMID 15761153]; TAB2 (BioGRID) [PMID 19556242]; TGFB1 (BIND/IntAct/DIP/BioGRID/HPRD) [PMID 1333888, 7706250, 7852346, 8047140, 8235612, 8246946 and 9 more]; TGFB2 (DIP/HPRD) [PMID 7608141, 10187774, 11157754]; TGFB3 (BIND/IntAct/DIP) [PMID 7852346, 10187774, 21423151]; TGFBR2 (BIND/IntAct/DIP/BioGRID/HPRD) [PMID 1333888, 7878020, 7890683, 8047140, 8246946, 8388127 and 17 more].
TGFBR1 interacts with TGFBRAP1 (BioGRID/HPRD) [PMID 11278302]; TGOLN2 (BioGRID) [PMID 35696571]; TMEM30B (BioGRID) [PMID 33961781]; TMEM9B (BioGRID) [PMID 33961781]; TMOD1 (BIND) [PMID 15761153]; TMPRSS11B (BioGRID) [PMID 34709727]; TMPRSS2 (BioGRID) [PMID 34709727]; TMPRSS4 (BioGRID) [PMID 34709727]; TNFSF8 (BioGRID) [PMID 33961781]; TNNT1 (BIND/HPRD) [PMID 15761153]; TOLLIP (BioGRID) [PMID 23027871]; TPM1 (BioGRID) [PMID 12543979]; TRAF4 (BioGRID) [PMID 23973329]; TRAF6 (BioGRID/HPRD) [PMID 18758450, 18922473, 24103590, 25622187, 26807171]; TRAP1 (HPRD) [PMID 9545258, 11278302]; TRIM25 (BioGRID) [PMID 29117863]; TSC22D1 (BioGRID) [PMID 21791611]; TSSK1B (BIND/HPRD) [PMID 15761153]; TSSK4 (BIND/HPRD) [PMID 15761153]; TTC1 (BIND/HPRD) [PMID 15761153]; TTC27 (BIND/HPRD) [PMID 15761153]; TTPAL (BIND/HPRD) [PMID 15761153]; TYRO3 (IntAct/BioGRID) [PMID 35384245]; UBA52 (BIND/BioGRID/HPRD) [PMID 15761153]; UBB (BIND/BioGRID/HPRD) [PMID 15761153].
TGFBR1 interacts with UBC (BioGRID/HPRD) [PMID 15761153]; UBD (BIND/HPRD) [PMID 15761153]; UBE2E3 (BIND/HPRD) [PMID 15761153]; UBE2Z (BIND/HPRD) [PMID 15761153]; UBXN1 (BIND) [PMID 15761153]; UHMK1 (BIND) [PMID 15761153]; USP11 (BioGRID) [PMID 22773947]; USP14 (BioGRID) [PMID 33762162]; USP15 (BioGRID) [PMID 22344298, 23973329, 24850914, 34546211]; USP19 (BioGRID) [PMID 36646950]; USP2 (BioGRID) [PMID 29490279]; USP21 (BIND) [PMID 15761153]; USP4 (BioGRID) [PMID 22706160, 30335615]; USP45 (BIND/HPRD) [PMID 15761153]; VAMP1 (BIND) [PMID 15761153]; VEPH1 (BIND/HPRD) [PMID 15761153]; VHL (BioGRID) [PMID 29662646]; VIRMA (BioGRID) [PMID 29507755]; VMA21 (BioGRID) [PMID 15761153]; WDR13 (BIND/HPRD) [PMID 15761153]; WDR33 (BIND/HPRD) [PMID 15761153]; WSB1 (BIND) [PMID 15761153]; WWOX (BIND) [PMID 15761153]; WWP2 (BIND) [PMID 15761153]; XIAP (BIND/HPRD) [PMID 11356828].
TGFBR1 interacts with YWHAZ (IntAct) [PMID 19732720]; ZFYVE9 (HPRD) [PMID 9865696].
TGFBR1 is in a complex with AXIN1 (CORUM) [PMID 11438668]; PARD6A (CORUM) [PMID 15761148]; SMAD3 (CORUM) [PMID 8774881, 11438668]; SMAD7 (CORUM) [PMID 11057902, 11163210, 11278251]; SMURF1 (CORUM) [PMID 11278251]; SMURF2 (CORUM) [PMID 11163210]; TGFB1 (CORUM) [PMID 8051105, 11752591, 16289576]; TGFB3 (CORUM) [PMID 11752591, 16289576]; TGFBR2 (IntAct/CORUM) [PMID 1333888, 8051105, 8679613, 8774881, 8819159, 9311995 and 14 more].